Organism: Homo sapiens
Source: ChEA3 tissue library, retina
Content: genes co-expressed with the factor in samples of this tissue

Co-expressed genes (299):
STMN2 TFAP2D ISL1 P2RX3 CHRNB3 GAP43 C14orf132 RFPL4B IRX2 NSG1 POU6F2 NKAIN1 POU2F2 LRRC55 TUBA1A FGFBP3 XPR1 HMGCS1 NHLH2 MLLT11 SCUBE3 REEP1 EBF1 RP11-182J1.14 CNR1
GNG2 HMGCR FAM131B SNCA FNDC5 CACNG4 KLF7 CALM2 INA OLFM1 ELAVL2 POU4F1 HS3ST5 KLHL1 CRABP1 NAGK ELAVL3 MSTN SEPTIN3 FSTL4 EOMES CPNE9 CRMP1 SMIM18 DPYSL5
CTC-278L1.1 ATAT1 FAR2 DACH2 CD24 TAC1 SLC18A2 NCAN PGM2L1 NOVA2 DPYSL3 POU4F3 ELAVL4 SEZ6L MTCYBP21 TMEM121B DCX FERD3L STMN1 CBLN2 MTND6P21 AGPAT4 TMEM178A S1PR3 MSANTD3-TMEFF1
FXYD7 WASF1 VANGL2 STX7 HCN3 TMSB15A TMEM169 FXYD6 SHISA6 ONECUT2 CNIH2 ISLR2 RTN1 DRP2 ACAT2 SHISA7 DNMT3B CCL1 RBPMS2 KIF5C RIMS3 CD200 SLIT1 RIT2 LRFN5
RBPMS PRPH POU4F2 LPAR2 NXF4 ZFTA MAPT IPMKP1 MARCKSL1 ADAM11 FKBP1B KIAA0408 ZCCHC12 GAB2 RP11-385J1.3 ATL1 NUDT11 MAGED4B BARHL2 MACROH2A2 ALPK3 SIX3 MAGED4 SLC6A2 STMN4
GPR173 PIRT PRRT2 PKIA FNBP1L SBK1 TUBB COCH PSD2 SIT1 CUX2 CDH20 KLHL14 ADCYAP1 HMGB3 H2BW2 TMSB15B SYT7 FYN RUSC1 ZC2HC1A TMEM35A TOX TUBB2B PAX6
EPHB1 NASP CCNA1 GDAP1L1 ATOH7 GABBR1 TP53I11 HMGN2P15 VASH2 GRIA2 RNF10P1 DYNC1I2 TLE4 MAGEE2 PBX2 GTF2IP4 MEX3A ZNF711 GPR161 CTD-2335O3.2 TMEM132D MTNR1A CELF5 RP11-474C8.5 RBFOX2
FOXN4 BRINP2 NALF2 PPP1R14C SQLE PTPRO HNRNPA1 TEKT1 JAKMIP2 PTF1A SLC7A3 ST8SIA2 RP11-12L8.2 TRIM45 RP11-420K14.2 ZHX2 INSRR RNF175 CHD4 FAR2P2 PTCH1 RP11-57G22.1 PLEKHA6 PAK5 NDUFA5P8
UPF3A ASXL3 MSH5-SAPCD1 SOX3 GLI1 DTX4 TENM3 LGR5 HEY1 CCDC184 CCER2 GAL3ST4 CTB-167G5.7 LRRN3 GREB1 SEMA6A KCNE5 SESTD1 ADD2 ZNF521 RP13-685P2.8 TSTD2 ACTL6B MAP6 KCNQ2
SYT13 CYRIA SERTM2 WDR48 TRO RAB2B NMNAT2 BCL7A GTF2IP1 FRRS1L BHMT CCDC112 SLC4A8 FBN3 MAPK10 WSB1 RP11-79D8.2 AC006115.6 KIDINS220 ZSCAN9 RP11-359E7.3 INPP5F LUC7L TEX14BP JPH4
RNF144A MEAF6 MAPK8 RAB15 ARHGAP21 ZCCHC18 UBTD2 ADAMTS18 RP11-420K14.3 ZNF618 GREB1L DCLK1 NHLH1 SLC37A1 ZNF738 FGF9 YWHAQ YWHAG RBM4B CENPVL1 RP11-141O19.1 PI4KAP1 PLCH1 TSPYL4 PRSS46P
TDRD10 HNRNPA1L2 ZSWIM5 CTNND2 GDPD2 LYSMD4 SCHIP1 SLC7A10 CEP15 TMTC2 KCTD16 MTMR4 RP11-166N6.1 ZDHHC11 EFNA3 RP11-483E23.3 NBPF12 SYT4 EPHA5 ZNF697 ZNF512 SMARCD1 ARHGAP33 STX16-NPEPL1

Transcription factor: EBF3 (EBF transcription factor 3)
